Organism: Homo sapiens
Source: miEAA, miRWalk GO mature

microRNAs (14):
hsa-miR-137-3p, hsa-miR-18a-3p, hsa-miR-192-5p, hsa-miR-193b-3p, hsa-miR-200c-3p, hsa-miR-215-5p, hsa-miR-222-3p, hsa-mir-31, hsa-miR-31-5p, hsa-miR-335-5p, hsa-miR-34a-5p, hsa-miR-375-3p, hsa-miR-92a-3p, hsa-miR-98-5p

microRNA set: GO0048786 presynaptic active zone
